Organism: Homo sapiens
Source: Enrichr library Cancer Cell Line Encyclopedia
Set type: genes highly expressed in a cancer cell line relative to other lines
Resource: https://portals.broadinstitute.org/ccle/home

Genes (383):
LINC00304, HSP90B1, MOB3A, USP2, LINC00470, CETN1, IL5, IGLL3P, TNFRSF10A-DT, SRPRA, CD48, FICD, C6orf52, PRM1, LILRB5, PRAMEF12, LCN8, RNF148, LOC100652931, MSR1, TRIM40, LELP1, IL16, ICAM4, KHK,
CSDC2, GPLD1, GUSBP11, SPCS3, SERPINF1, INTS12, BMP8A, JCHAIN, MZB1, SSR2, H1-6, COL4A3, LOC100506415, LOC727924, TKTL1, PLAC8L1, NLRP4, LOC441601, MAGEC3, NRXN1, PRDM5, VSTM4, JAKMIP1, SMOC1, ASB2,
HESX1, LOC145694, PHF2P1, FAM133A, SPESP1, OR3A1, LOC283867, FLACC1, HERPUD1, STARD5, KDELR1, H2BC8, SCAMP3, DENND6B, MLC1, DENND2C, H2AC4, PVT1, MIB2, LARP1B, TOR3A, H4C8, CD7, MYBPC2, PP2D1,
PREB, TEX44, C16orf95, ERP29, PIM2, AMPD1, EPHA6, IBSP, GHDC, FKBP2, SNX18, MRGPRX1, LOC442028, LOC100507605, LOC387895, DPYSL4, CHST12, UMODL1-AS1, DCAF4L1, IRF4, SOHLH1, ARMC2, MYH6, SPCS1, DAP3,
CD38, TMEM175, MGC15885, KCNA3, GNAT2, INPP4A, IGLV3-10, CR2, GTPBP3, UBE2G1, ACOD1, H2AC17, UGT2B17, PIK3IP1, CFAP47, LOC100133461, LCA5L, LOC402160, SKAP1, HSH2D, LOC100506791, WNT10A, ESPNL, SEL1L, LIME1,
H1-2, H4C5, CFAP92, RRH, TEDDM1, CALN1, ATP13A1, RBM46, TXNDC11, INSL6, CD28, CYP11B1, UFC1, FDXACB1, MAGEA4, SH2B2, IGHD, CD300A, LOC100506272, TAF4B, LOC100505894, LINC00485, IRGC, LOC619207, SEMA4A,
LILRB4, BMP8B, IGF1, GCM1, TXNDC15, TDRD9, FSTL4, UTP3, JSRP1, TSPYL6, SLC6A18, FES, ENAM, CHRM3, LOC100506713, LOC285577, TTC13, PSMA8, TEX19, ZNF296, LOC100505518, FOXR2, CA3, LOC100507160, PRKD2,
UBA5, DERL3, PDIA2, SLC25A42, GLT8D1, AFAP1-AS1, KCNN3, LZTFL1, MFSD11, PACSIN1, LOC100505760, IKZF3, DRC9, IFNAR2, LOC100506102, CCDC110, B4GALT3, IZUMO4, ACACB, QPCTL, C20orf202, SPATA12, ALDH8A1, CDV3, RGS1,
WNT10B, LRRC39, LINC02145, PRDM1, SWT1, CYP2U1, CPNE5, LILRA5, MAEL, PUS3, FAM174C, NAA11, H4C7, GABRA1, ZBTB7C-AS2, BUD23, TDRD1, PHYHD1, TRPC4, TNFRSF17, SACS-AS1, HBD, RASIP1, IL10RA, RAPGEF4,
ZBP1, NOCT, FCRL5, NLRP7, LOC100287177, ITGB7, PAGE1, JPH3, LOC100130872, LOC100505727, ANKDD1A, CDC42BPG, CCSAP, SEC24A, DCPS, LOC283888, SLC22A31, SELPLG, IL12RB1, CCDC63, PGM5, ZNF233, CASP10, FAM170A, EIF2AK3,
SSX1, KCNA2, NLRP12, P2RX1, RAB36, CORIN, SLC38A5, LY9, LRWD1, TNN, DDN, PPP1R2, PABPC4, LEFTY2, RNF17, LINC02860, ANKRD53, LOC339524, RAB30, LOC100505711, TUBG2, MAN1A2, GPRC5D, SLC30A8, CATSPERE,
OR8D2, IGLV6-57, ADORA2A, LAMP5, ZFP57, CALHM1, H2AC8, CCR10, SLAMF7, STT3A, ENPP7, AA06, PDK1, SLC35F4, CA10, POU2AF1, SRPK3, CABP2, GAGE1, ISCU, PPARGC1A, LOC100506485, DCAF4L2, LOC100506480, TERT,
EDEM3, B3GALT1, GRK6, TUBA3C, OR2B6, YWHAEP7, IGHV1-2, C20orf173, SEC61A1, LOC100507297, SYVN1, SRP19, B3GAT3, ASB16, KLHL6, MEI1, TMEM120B, ACTN3, LAX1, VWCE, SLCO6A1, SMOC2, SHISAL2A, CA13, FLJ35390,
NXPE3, ZNF205-AS1, LOC100505644, LOC90499, TRAF3IP3, FTCD, KRT78, UBQLNL, ASTN1, COX7B2, OR51I2, TENT5C, NECTIN1, PRKAG3, LOC100287598, H3C4, ORAI2, OR10A4, SF3B2, FCMR, MGAT2, BTG2, FMR1NB, MUC15, LOC646762,
CFAP53, KISS1R, ODF4, CACNG6, LOC100507025, PLAAT2, SPAG4, CSNK1A1P1, TSIX, ITGAL, LAIR2, GPR132, LOC284749, NLRP1, CTAG2, MOV10L1, MTDH, CLPTM1L, PWRN1, LOC339352, MYDGF, SVOP, MGAT3, CLEC2L, ATF6,
ZP4, NPFFR2, LINC00475, FAM186B, RNF122, ADGRG5, DNAJC1, NLRP11

Set: KMS21BM HAEMATOPOIETIC AND LYMPHOID TISSUE
